Organism: Homo sapiens
Source: Harmonizome dataset DGIdb Drug Targets 2026
Set type: drug
Association: protein-drug associations by data aggregation and curation
Measurement: association by data aggregation

Genes (10):
- MROH2A (maestro heat like repeat family member 2A)
- UGT1A1 (UDP glucuronosyltransferase family 1 member A1)
- UGT1A6 (UDP glucuronosyltransferase family 1 member A6)
- UGT1A5 (UDP glucuronosyltransferase family 1 member A5)
- UGT1A8 (UDP glucuronosyltransferase family 1 member A8)
- UGT1A7 (UDP glucuronosyltransferase family 1 member A7)
- UGT1A3 (UDP glucuronosyltransferase family 1 member A3)
- UGT1A10 (UDP glucuronosyltransferase family 1 member A10)
- UGT1A4 (UDP glucuronosyltransferase family 1 member A4)
- UGT1A9 (UDP glucuronosyltransferase family 1 member A9)

Gene set: ACETAMINOPHEN GLUCURONIDE
Link: https://dgidb.org/results?searchType=drug&searchTerms=ACETAMINOPHEN GLUCURONIDE
